Set: PMC2903975__F1
Species: Homo sapiens
Database: Harmonizome dataset PFOCR Pathway Figure Associations 2024
Description: TLR signalling pathways: All TLRs except TLR3 share a common initial signalling pathway through MyD88 to the IRAK1/2/4TRAF6 complex (Pathway Figure Optical Character Recognition, )
Study: PMC2903975
Link: https://pfocr.wikipathways.org/figures/PMC2903975__F1.html
Set type: pathway
Association: protein-pathway associations extracted from figures in published literature
Measurement: association by literature curation

Genes (18):
IRAK2, IRAK4, IRF3, IRF7, MYD88, TAB2, TIRAP, TLR1, TLR2, TLR3, TLR4, TLR5, TLR6, TLR7, TLR8, TLR9, TRAF3, TRAF6
